Gene set: Monoatomic Anion Transport (GO:0006820)
Species: Homo sapiens
Database: Enrichr library GO Biological Process 2026
Set type: genes annotated to a Gene Ontology biological process
Resource: http://www.geneontology.org/

Genes (53):
CLIC3 SLC5A8 VDAC2 CLIC2 VDAC1 SLC26A6 TTYH1 LRRC8D CLIC4 TTYH3 FXYD1 CLCN6 SLC17A7 SLC26A4 SLC17A5 SLC26A3 PACC1 CLCNKA LRRC8E GLRA1 SLC12A3 SLC26A5 SLC12A6 BSND SLC12A1
LRRC8C LRRC8B BEST1 SLC26A8 LRRC8A SLC26A7 SLC4A1 SLC12A7 SLC12A4 CLIC1 CLCN2 SLC5A5 SLC12A2 P2RX5 TSPO ANO1 SLC4A10 CLCN4 PANX1 SLC26A9 CLCN5 FXYD3 CLCNKB SLC26A1 CLIC5
SLC12A5 SLC4A2 CLCN1
